Compound: triamcinolone
Species: Homo sapiens
Database: DSigDB
Evidence: approved drug, PubChem bioassay activity

Targets (15):
- ABCC1 (ATP binding cassette subfamily C member 1 (ABCC1 blood group))
- AR (androgen receptor): Potency 0.0273 uM; Potency 0.0668 uM; Ratio Potency (uM) 10.9622 uM; Ratio Potency (uM) 12.4545 uM
- CFTR (CF transmembrane conductance regulator)
- CHRM1 (cholinergic receptor muscarinic 1)
- CHRM5 (cholinergic receptor muscarinic 5)
- CTSL (cathepsin L)
- CYP1A2 (cytochrome P450 family 1 subfamily A member 2)
- CYP2C19 (cytochrome P450 family 2 subfamily C member 19)
- CYP2C9 (cytochrome P450 family 2 subfamily C member 9)
- CYP2D6 (cytochrome P450 family 2 subfamily D member 6 (gene/pseudogene))
- CYP3A4 (cytochrome P450 family 3 subfamily A member 4)
- ESR1 (estrogen receptor 1): Potency 4.7308 uM; Potency 48.5577 uM
- NFE2L2 (NFE2 like bZIP transcription factor 2): Potency 0.082 uM; Potency 0.092 uM; Potency 0.4109 uM
- NFKB1 (nuclear factor kappa B subunit 1): Potency 0.0282 uM
- NR3C1 (nuclear receptor subfamily 3 group C member 1): Ratio Potency (uM) 0.0321043 uM; IC50 0.058 uM; Potency 0.0616 uM; Potency 0.1122 uM
